GO term: photoreceptor ribbon synapse
Species: Mus musculus
Database: Gene Ontology annotations
Description: A ribbon synapse between a retinal photoreceptor cell (rod or cone) and a retinal bipolar cell. These contain a plate-like synaptic ribbon.
Identifier: GO:0098684
Parent terms: is a ribbon synapse
Aspect: cellular component
Evidence codes: IDA direct assay; IMP mutant phenotype; ISO sequence orthology

Genes annotated directly (18):
- Atp2b2 (ATPase, Ca++ transporting, plasma membrane 2): is active in, IDA PMID:19233278
- Cdh23 (cadherin related 23 (otocadherin)): is active in, IDA PMID:19756182
- Lrrtm4 (leucine rich repeat transmembrane neuronal 4): is active in, IDA PMID:31974009
- Egflam (EGF-like, fibronectin type III and laminin G domains): is active in, IDA PMID:21129441 | located in, IDA (part of outer plexiform layer of retina) PMID:18641643
- Atp2b1 (ATPase, Ca++ transporting, plasma membrane 1): is active in, IDA PMID:19233278
- Pacsin1 (protein kinase C and casein kinase substrate in neurons 1): is active in, IDA PMID:23785143
- Cltc (clathrin heavy chain): is active in, IDA PMID:23785143
- Dag1 (dystroglycan 1): is active in, IDA PMID:21129441 | located in, IDA (part of outer plexiform layer of retina) PMID:22553019
- Ctbp2 (C-terminal binding protein 2): is active in, IDA PMID:15728193; IDA PMID:26929012; IMP PMID:26929012
- Dnm1 (dynamin 1): is active in, IDA PMID:23785143
- Amph (amphiphysin): is active in, IDA PMID:23785143
- Sh3gl2 (SH3-domain GRB2-like 2): is active in, IDA PMID:23785143
- Hspa8 (heat shock protein family A (Hsp70) member 8): is active in, IDA PMID:24616664
- Rims2 (regulating synaptic membrane exocytosis 2): is active in, ISO
- Iqsec2 (IQ motif and Sec7 domain 2): is active in, IDA PMID:19811534
- Cacnb2 (calcium channel, voltage-dependent, beta 2 subunit): is active in, IDA PMID:11980879; IMP PMID:11980879
- Arfgap3 (ARF GTPase activating protein 3): is active in, IDA PMID:24719103
- Cplx3 (complexin 3): is active in, IDA PMID:27239031; IMP PMID:27239031
